SP3 (Sp3 transcription factor)
Homo sapiens, LncTarD

Positively regulated targets (1):
- MALAT1 (metastasis associated lung adenocarcinoma transcript 1): Hepatocellular carcinoma, transcriptional regulation, cell metastasis(+); PMID 26352013
